Transcription factor: GATA1 (GATA binding protein 1)
Species: Homo sapiens
Database: ChEA3 tissue library, prostate
Content: genes co-expressed with the factor in samples of this tissue

Co-expressed genes (300):
ALAS2 IRX6 MS4A3 EPX PDZD4 DIPK1C PRTN3 ELANE MPO CTSG SOST CHAD RTL5 AHSP HBD CLC PRG3 DOK5 PRG2 CLEC11A IFITM5 MMP8 PRSS57 AZU1 HBA2
ANKRD24 PGLYRP1 SP7 HBA1 FUT7 HBM IGHV3-53 OMD CYFIP2 CEBPE ABCA2 MTND4P20 GDI1 RNASE3 BPI IGLV5-37 RP11-32B5.1 MYADML2 IGHV3-43 COL11A2 PHEX DMP1 CYP2C9 PHOSPHO1 APLP1
YAP1P1 SH3GLB2 RAB39B ADARB1 ARMCX3 SEPTIN5 SS18L1 IGHV3-71 MXD4 AC136352.3 WIF1 IGHV1-2 CBX4 CDH15 NEO1 GRIPAP1 KIF1A ASMTL IGKV3-15 KLF1 SPIN3 IGHV1-69-2 IGHV6-1 FAM163B ADAMTS13
STXBP5 RNASE2 NEUROD6 PLPPR2 IGHV1-58 MAN1B1 VCX IGLV4-60 IGHV3-21 ULK2 FAM234A NECAB3 IGHV3-54 HEMGN IGKV2D-24 CYB5D2 SLC43A2 HDAC6 SH3GL2 ITPRID2 GRP STXBP1 COX6A2 PRSS35 GDF10
SPDYE20P PCMTD2 GCNT1P1 EEF1DP4 MTND5P1 IGLL1 TTC3P1 IGHV1-67 IGHV1-46 MEPE KRTAP22-1 ATP6AP1 IGLJ3 IGHV1OR15-4 RP11-361C13.1 CYP2C19 ADCY1 IGHV4-61 GPSM1 SLC38A10 MTCYBP21 RP11-810K23.10 RPL9P29 CLBA1 IGKV2D-40
CYP2C18 IGHV3-7 PLEKHB1 TP53INP1 PITPNA KIDINS220 RP11-294C11.5 SERPINI1 NAPSB RP11-1166P10.8 KCTD13 LYRM9 ZER1 IGHJ2 USP20 IGHJ3 IGLV1-36 ENPP2 PPP2R2C CIRBP RP11-1109M24.15 APBB3 ENTREP2 EXOC3L1 WDR13
RIMS4 GYG2 IGHV3-33 TMEM59L CST7 PDGFD PPFIA2 MAGED4B TMEM119 HBB IGKV3-7 AC007325.4 PRRC2B PTPN6 NLGN4X RPS4Y1 HDAC10 AC099799.1 BP-2171C21.6 LOC401913 LYNX1 ADAM2 MT-CYB ROGDI LONRF2P1
IGLVIV-65 RFC5P1 MT-CO3 MYH10 LRP4 HSPB2 VPS26B USP11 GOLGA6B SSPOP OLFM2 TTLL1 EDA SLC8A3 HBG1 IGKJ3 MMP24OS SEZ6L2 CD99 FAM3A CXCL12 TMEM175 IGHV1OR15-9 CDK20 SLC25A6
MAPRE3 PCSK1N SIRT3 FOXS1 IGHV3-19 CASC3 GLCE HEXIM1 SPATA20 AC006116.13 PIP4K2B IGLV3-29 TRIM51G SDR39U1 TPPP RAB3A USP54 UBQLN2 NPTXR NEK9 DYRK1B PRAF2 AC138969.4 GLTPD2 ZNF84
PLEKHH3 MT-ND4 OR6B2 PRKAR2B CREBZF RP11-361F15.5 CTBP1 DIRAS1 RP11-151M7.1 BDP1 TBC1D9B DEAF1 CIMIP2B ERLIN2 ABCC8 SREBF1 KIF3A ZNF358 RP11-407P15.2 CENPVL1 RP11-141O19.1 NCAM1 CCN4 CH17-212P11.5 HDHD2
ENPP1 SLC26A11 GRB10 IGHV3-20 BRD3 CCS CFTRP2 RPS6KA2 ORMDL3 LSP1 ULK1 MT-ND1 DPP7 ZFYVE27 IGKV2-28 CTD-2521M24.13 RP11-311P8.2 TP53TG3 GTPBP6 PTK2B RP11-468O2.1 ADAMTS10 WDR6 ARVCF ACAD10
ENPEP BRD2 IGHV1-69 LIFR BEX3 CDC42BPB PACSIN2 OR13C2 LCN12 PLCH1 IGHV2-26 DDX42 POU4F1 PGAP3 NME3 ATP6AP2 PPM1L KIF3B TBCD ELOBP3 RP11-439M15.1 TP53TG3B OGA IGHV3-36 STRADA
